Organism: Homo sapiens
Source: Enrichr library Rummagene transcription factors
Set type: gene sets mined from supplementary tables of open-access papers
Resource: https://rummagene.com/

Genes (315):
ACADL, ACE2, ACOT1, ACOT2, ACOT9, ACP3, ADIPOQ, AGPAT5, AGT, ALB, ALOX5AP, AMY1A, AMY1B, AMY1C, AMY2A, AMY2B, ANGPTL2, AOC1, APMAP, APOC1, APOC2, APOC3, APOD, AQP1, ARHGAP29,
ARHGDIB, ARL8A, ARL8B, ARSA, ART3, ASAP2, ASPH, ATP1A1, ATP1B3, ATP2B4, ATP5F1D, ATP5ME, ATP5MG, ATP5MGL, ATP5MK, ATP5PB, ATP6V0A4, B2M, BAG3, BCAP31, BLVRB, C3, C4A, C4B, C4B_2,
C9, CA1, CALML3, CALU, CAMP, CAT, CCNYL1, CCNYL2, CCNYL3, CCT3, CDC50A, CDIPT, CEACAM1, CEACAM21, CEACAM5, CEACAM6, CEACAM7, CEP162, CFB, CISD1, CLCN7, CLTA, CLU, CNTLN, COA3,
COL1A2, COMP, CORO1A, COX4I1, COX7A2, COX7A2P2, CP, CRP, CRTAC1, CTAGE1, CTAGE15, CTAGE4, CTAGE6, CTAGE8, CTAGE9, CTSG, CTSH, CTSO, CTSZ, CUBN, CYB5A, CYP4F3, CYP51A1, CYSTM1, CZIB,
DAD1, DDAH2, DERL1, DHX9, DMD, DNASE1, DOCK4, DPP4, DPP7, DPT, DSG2, DYSF, EBP, ELANE, ENPP7, EPB41, F10, F2, FARP1, FCN1, FCN2, FGA, FGB, FGG, FGL1,
FTH1, FUCA1, FXYD2, GAA, GALNS, GALNT10, GHITM, GLDC, GMFG, GNS, GOLM1, GPR180, GPX3, GSTK1, GUSB, HBB, HBD, HCK, HLA-DRB1, HLA-DRB3, HLA-DRB4, HLA-DRB5, HNRNPA1, HNRNPA1L2, HNRNPA1L3,
HNRNPA2B1, HP, HPR, IER3IP1, IGSF8, IL36A, ILF3, ITGA6, KLK1, KRT14, KRT33A, KRT75, KRT85, LAMB1, LAMTOR4, LBP, LGALS3BP, LGALS9, LGALS9B, LGALS9C, LIMA1, LMAN2, LMBRD1, LMNA, LPCAT2,
LPCAT3, LRG1, LRP2, LRTM3, LTB4R, LZTFL1, MACF1, MAPK3, MB, MCU, MECP2, MFSD12, MFSD8, MGST2, MGST3, MIA2, MPDU1, MPO, MSMO1, MT-ATP6, MT-ND1, MT-ND4, MYDGF, MYH9, MYO3B,
NAGLU, NDUFB10, NDUFB11, NDUFB3, NDUFB5, NDUFS4, NEK9, NID1, OGFOD3, ORM1, ORM2, PARVA, PDE4D, PDZK1IP1, PFN1, PLG, PMM2, PPL, PROCR, PRTN3, PSG1, PSG3, PSG4, PSG6, PSG7,
PSG8, PSG9, PTPRG, RAB11B, RANBP1, RARRES1, RCN1, RCN2, RNF213, RPL13A, RPL18, RPL35A, RPS6, RRBP1, RTN4, S100A13, S100A16, S100A6, SAA1, SAA2, SASS6, SECTM1, SERPINA1, SERPINA3, SERPINA6,
SERPINA7, SERPING1, SGSH, SHBG, SIRPA, SIRT5, SKIC2, SLC12A1, SLC13A3, SLC16A3, SLC16A4, SLC17A5, SLC25A11, SLC25A20, SLC25A4, SLC2A14, SLC2A3, SLC31A1, SLC34A2, SLC35F2, SLC47A1, SLC47A2, SLC4A1, SLC4A4, SLC5A1,
SMIM1, SMIM22, SMIM24, SMIM5, SNX18, SOD2, SPART, SPRR3, STOM, STOML3, SUMF1, SYNE2, SYNGR2, TF, THBS1, TIMM44, TMEM165, TMEM245, TMEM40, TMEM67, TMPRSS11E, TMSB4X, TSPAN7, TSPAN8, TSPO,
TTR, TXN, UBA7, UCHL1, UNC13B, UNC80, UQCR10, VAMP7, VAV2, VIM, VMO1, VPS37C, VTI1B, VTN, ZNF185

Set: PMC7165319-3896263.f6.xlsx-List Of AA Outlier pool-AA Outlier Pool TEAD1
Study: PMC7165319
